ZNF239 (zinc finger protein 239)
Homo sapiens, ChEA3 tissue library, brain

Content: genes co-expressed with the factor in samples of this tissue

Co-expressed genes (300):
ZNF736P7Y, MS4A1, RP11-748L13.2, MRPS11P1, KPNA1, CNOT1, POM121L14P, RPSAP6, ZNF211, KIAA0586, LRRC19, PSEN1, MTND1P36, CTB-85P21.1, NRP2, PRSS45P, AC007325.1, LRRC42, BNIP3P9, FOXN2, SLC60A2, FGFR1OP2P1, BCLAF3, PEX13, NELFCD,
CBR4, FIGNL1, AC064836.3, SNX18P26, ANKRD13D, LRRC40, ZNF33BP1, ZP3RP, INPP5D, AC068042.1, PRTG, SNX25P1, ENO1P2, RPS15P9, SRSF3, UBE2R2, LZTR1, MTND6P7, AC073143.1, RP11-619A10.1, RP1-309K20.6, PELI1, OR10B1P, PPP1R2C, RSU1P3,
SPDYE21, RP11-213G2.3, NOC3L, TMC7, FGFR1OP2, ADAM17, GLMN, SCAND3P1, NAT8B, OR8F1P, MMP20, COG5, MRPL53P1, VTI1BP4, PRKY, SPDYE18, POM121L7P, HSFY3P, TAS2R40, FZD7, CH17-39B16.2, KATNAL2, NIP7, AC009238.6, RASAL2,
PLEKHH2, CFAP144P1, DDX3Y, WFDC11, AGPS-DT, MCM3, PCGF5, BRCA2, RP11-158M2.6, ZNF681, DUXB, STAG3L3, DLG5, MTCO3P23, DENND2D, SLC36A4, ACOT8, SNX18P25, ENAH, CNOT2, FAHD2A, LEKR1, RHOG, KRT8P50, CHST14,
MYH15, DBNDD1, NFKBIZ, SLC16A1, GAPDHP52, RP11-526K21.2, GS1-124K5.2, CALD1, CYP4F60P, EFCAB6, HUNK, ATP5PBP1, AGBL3, DRAM1, L3HYPDH, CLEC20A, RP11-848D3.4, PSG5, EEA1, LA16C-431H6.6, NUMB, MGME1, NUP153, SNX18P12, KPLCE,
AEBP2, CENPK, RP11-974F13.5, RP11-611O2.2, RAD1P2, CCDC57, CRACR2A, ZIM2, RP11-126O22.7, SINHCAF, SPDYE2, HDAC9, LA16C-360H6.2, ZBTB39, LDHB, ZNF518B, PLIN5, PMPCA, UNC45B, RP3-391O22.1, RP11-139K1.2, PDPK2P, PDK1, NLRX1, POC1B,
BNIP3P18, OR7E140P, BCL2L13, PRIM1, PRKD2, MED31, ARHGEF10, POTEH, NANOGP9, LAP3P2, UBE2V2P4, PAICS, CSNK1G1, NME7, RNF41, MARCHF7, RP5-1009N12.1, SPATA31F2P, SOHLH2, RP11-307O1.1, MTND6P12, ATG14, RP11-152F13.13, CLDN19, WTAPP1,
CNOT6, RP11-462H3.2, NOX3, TRNT1, IGSF1, LDHAL6CP, DCAF1, RFX2, RP11-24M17.3, RP11-15P13.1, SOSTDC1, NUP43, ATP6V0E1P1, LRRC74BNL, MTPAP, ZNF202, SPMIP11, PHIP, RP5-874C20.8, SNX5, CASP2, TUBB4BP2, LUZP4P1, SPDYE16, ABC7-42418200C9.1,
SSX9P, PRAMEF19, MYLK, CATSPERT, AP000705.8, CXADR, RP1-76C18.1, ELOBP4, MRPS6P2, PPP1R12A, BMS1, FABP5P7, MSH6, CTC-436P18.5, AC073410.1, RRM1, SMIM11P1, RP1-49C23.1, SNX29P2, CAT, FOSL1P1, C1orf167, RP11-295B17.6, MPIG6B, NFX1,
FTSJ1, GCNT1P1, RP11-758N13.3, RP11-392A14.9, NAB1, RP11-126O22.6, REDIC1, RP11-58A11.2, NBPF26, TPI1, RP11-526A4.1, THAP10, ARL17A, CTC-359D24.3, ARF6, WDR54, UGT2A1, ENO1, ANKRD20A19P, RP11-123N4.4, MORF4L1, RP11-611O2.3, KLRG1, COQ8B, ENO1P1,
TAS2R41, RPL7P24, ANKRD10, MTIF3, GSTM2, TUBB, TMEM168, ZNF93, OR4A14P, CTD-2301A4.3, CDCA7, DNAJC2, RBMY2TP, RP11-638L3.4, CST9LP1, RP5-867C24.1, CHAT, RP11-234A1.1, ARGFX, ANKRD30BP2, CYB5AP4, TBX22, NUP107, ACAD8, THRAP3,
AC009541.1, DDX49, PUS7L, MRPL35P1, HYLS1, ERVMER34-1, SLC9A7P1, TMEM106C, CHD1, GOLGB1, BCRP2, ZNF689, ETNK1, LRRC70, ZCCHC4, OR6K3, RP11-488L18.6, COPB1, TMEM41B, C2orf15, RDH16, GAPDHP40, TNPO1P1, RPS12P31, HSP90AB1
